Organism: Schizosaccharomyces pombe
Source: PomBase single-locus phenotype annotations

Genes whose perturbation gives this phenotype (1):
- cdc10 (DNA-binding transcription factor, MBF transcription factor complex subunit Cdc10): cdc10-V50 (amino_acid_mutation, Not assayed or wild type, Enzyme assay data) PMID:8521500

Phenotype: decreased protein kinase activity during mitotic G1 phase
A molecular function phenotype in which the observed rate of a protein kinase activity is decreased during the G1 phase of the mitotic cell cycle.
Identifier: FYPO:0006560
Synonyms: reduced protein kinase activity during mitotic G1 phase
Parent terms: is a decreased protein kinase activity during mitotic interphase
